# complement component 6 deficiency

Organism: Mus musculus
Source: Alliance of Genome Resources disease annotations
Evidence codes: IEA electronic annotation

A complement deficiency that is characterized by recurrent bacterial infections, has material basis in mutation in the C6 gene.

Associated genes (1):
- C6 (complement component 6): implicated via orthology, IEA based on C6 (Hsa)

Identifier: DOID:0060299
Synonyms: C6D; C6 Deficiency; C6-RELATED DISORDERS
Parent terms: is a complement deficiency
